Organism: Rattus norvegicus
Source: Gene Ontology annotations
Aspect: molecular function
Evidence codes: ISO sequence orthology

Genes annotated directly (1):
- B3glct (beta 3-glucosyltransferase): enables, ISO

GO term: O-fucosylpeptide 3-beta-glucosyltransferase activity
Catalysis of the transfer of a alpha-D-glucose residue from UDP-alpha-D-glucose to the fucose residue of a fucosylated protein acceptor.
Identifier: GO:0160265
Parent terms: is a UDP-glucosyltransferase activity
